GO term: acetyltransferase activator activity
Species: Dictyostelium discoideum
Database: Gene Ontology annotations
Description: Binds to and increases the activity of an acetyltransferase, an enzyme which catalyzes the transfer of an acetyl group to an acceptor molecule.
Identifier: GO:0010698
Synonyms: acetyltransferase stimulator activity
Parent terms: is a enzyme activator activity
Aspect: molecular function
Evidence codes: IBA biological aspect of ancestor

Genes annotated directly (2):
- DDB_G0275075 (tetratricopeptide-like helical domain-containing protein): enables, IBA
- DDB_G0293234 (N-acetyltransferase, non-catalytic subunit): enables, IBA
